# immunoglobulin heavy chain V-D-J recombination

Organism: Macaca mulatta
Source: Gene Ontology annotations
Aspect: biological process
Evidence codes: IEA electronic annotation

The process in which immunoglobulin heavy chain V, D, and J gene segments are recombined within a single locus utilizing the conserved heptamer and nonomer recombination signal sequences (RSS).

Genes annotated directly (3):
- SMC2 (structural maintenance of chromosomes 2): involved in, IEA
- YY1 (YY1 transcription factor): involved in, IEA
- SMC4 (structural maintenance of chromosomes 4): involved in, IEA

Identifier: GO:0071707
Synonyms: immunoglobulin V-D-J joining
Parent terms: is a immunoglobulin V(D)J recombination
